# Human rhinovirus B84 2A

Organism: Homo sapiens
Source: Enrichr library Virus-Host PPI P-HIPSTer 2020
Set type: human proteins that interact, or are predicted to interact, with a virus or viral protein
Resource: http://phipster.org/

Genes (14):
ATM, NPM1, YWHAZ, YWHAB, SRC, SUMO2, GRB2, YWHAE, ARHGEF4, YWHAQ, YWHAG, FN1, SFN, YWHAH
